# Alcohol Withdrawal Seizures

Organism: Rattus norvegicus
Source: Rat Genome Database disease ontology annotations
Evidence codes: IEP expression pattern; ISO sequence orthology

A condition where seizures occur in association with ethanol abuse (ALCOHOLISM) without other identifiable causes. Seizures usually occur within the first 6-48 hours after the cessation of alcohol intake, but may occur during periods of alcohol intoxication. Single generalized tonic-clonic motor seizures are the most common subtype, however, STATUS EPILEPTICUS may occur. (Adams et al., Principles of Neurology, 6th ed, p1174)

Genes annotated directly (6):
- Cacna1d (calcium voltage-gated channel subunit alpha1 D): susceptibility, IEP PMID:25556199
- Drd2 (dopamine receptor D2): susceptibility, ISO PMID:23238469
- Npy5r (neuropeptide Y receptor Y5): ISO PMID:18828811
- Pdyn (prodynorphin): ISO PMID:15869750
- Slc29a1 (solute carrier family 29 member 1): ISO from CTD PMID:21283641
- Slc6a3 (solute carrier family 6 member 3): ISO from CTD PMID:27219321

Identifier: DOID:9004120
Synonyms: Alcoholic Seizure; Alcoholic Seizures; Alcohol Withdrawal Induced Major Motor Seizure; Alcohol Withdrawal Induced Seizure; Alcohol Withdrawal-Induced Seizures; Alcohol Withdrawal Induced Status Epilepticus
Parent terms: is a epilepsy; is a alcohol withdrawal syndrome; is a Alcohol-Induced Disorders, Nervous System
